# Aneurysm

Organism: Homo sapiens
Source: Harmonizome dataset DisGeNET Gene-Disease Associations
Set type: disease
Association: gene-disease associations curated from genetic association studies
Measurement: genetic association by data aggregation from genome-wide association and other genetic association studies

Abnormal outpouching or sac-like dilatation in the wall of an atery, vein or the heart. (Human Phenotype Ontology, HP_0002617)

Genes (121):
- KCNH1 (potassium voltage-gated channel subfamily H member 1)
- TGFBR1 (transforming growth factor beta receptor 1)
- XYLT2 (xylosyltransferase 2)
- CHST3 (carbohydrate sulfotransferase 3)
- FN1 (fibronectin 1)
- NF1 (neurofibromin 1)
- MFAP5 (microfibril associated protein 5)
- TUBA4A (tubulin alpha 4a)
- TGFB2 (transforming growth factor beta 2)
- TGFB3 (transforming growth factor beta 3)
- TPM2 (tropomyosin 2)
- PHACTR1 (phosphatase and actin regulator 1)
- PKD1 (polycystin 1, transient receptor potential channel interacting)
- SEMA3E (semaphorin 3E)
- MYLK (myosin light chain kinase)
- SLC2A1 (solute carrier family 2 member 1)
- NT5C3A (5'-nucleotidase, cytosolic IIIA)
- NOS3 (nitric oxide synthase 3)
- LMNA (lamin A/C)
- MYH11 (myosin heavy chain 11)
- FARSB (phenylalanyl-tRNA synthetase subunit beta)
- TIMP2 (TIMP metallopeptidase inhibitor 2)
- TNF (tumor necrosis factor)
- ALB (albumin)
- MPO (myeloperoxidase)
- ATP6V0A2 (ATPase H+ transporting V0 subunit a2)
- NDE1 (nudE neurodevelopment protein 1)
- ACE (angiotensin I converting enzyme)
- TIMP1 (TIMP metallopeptidase inhibitor 1)
- EDN1 (endothelin 1)
- CXCL8 (C-X-C motif chemokine ligand 8)
- ANGPTL4 (angiopoietin like 4)
- ACTA2 (actin alpha 2, smooth muscle)
- COL1A1 (collagen type I alpha 1 chain)
- SMAD3 (SMAD family member 3)
- MAT2A (methionine adenosyltransferase 2A)
- DOCK3 (dedicator of cytokinesis 3)
- GTF2I (general transcription factor IIi)
- ICAM1 (intercellular adhesion molecule 1)
- MMP2 (matrix metallopeptidase 2)
- NOX4 (NADPH oxidase 4)
- ARSA (arylsulfatase A)
- LOXL1 (lysyl oxidase like 1)
- TGFA (transforming growth factor alpha)
- DNMT3A (DNA methyltransferase 3 alpha)
- CD40LG (CD40 ligand)
- SMUG1 (single-strand-selective monofunctional uracil-DNA glycosylase 1)
- COL5A2 (collagen type V alpha 2 chain)
- GABRD (gamma-aminobutyric acid type A receptor subunit delta)
- P4HB (prolyl 4-hydroxylase subunit beta)
- IL6 (interleukin 6)
- ENG (endoglin)
- ELN (elastin)
- MMP9 (matrix metallopeptidase 9)
- ANTXR2 (ANTXR cell adhesion molecule 2)
- SAA1 (serum amyloid A1)
- GTF2IRD1 (GTF2I repeat domain containing 1)
- CLIP2 (CAP-Gly domain containing linker protein 2)
- PEBP1 (phosphatidylethanolamine binding protein 1)
- PLOD1 (procollagen-lysine,2-oxoglutarate 5-dioxygenase 1)
- CAT (catalase)
- TGFBR3 (transforming growth factor beta receptor 3)
- RERE (arginine-glutamic acid dipeptide repeats)
- SKI (SKI proto-oncogene)
- NOTCH1 (notch receptor 1)
- FBN2 (fibrillin 2)
- SAA2 (serum amyloid A2)
- LOX (lysyl oxidase)
- SMAD6 (SMAD family member 6)
- TNFRSF1A (TNF receptor superfamily member 1A)
- EFEMP2 (EGF-like fibulin extracellular matrix protein 2)
- MED1 (mediator complex subunit 1)
- PRKG1 (protein kinase cGMP-dependent 1)
- CHD7 (chromodomain helicase DNA binding protein 7)
- BAZ1B (bromodomain adjacent to zinc finger domain 1B)
- PRDM16 (PR/SET domain 16)
- ANGPTL6 (angiopoietin like 6)
- APOE (apolipoprotein E)
- NKX2-5 (NK2 homeobox 5)
- CBS (cystathionine beta-synthase)
- GZMB (granzyme B)
- LIMK1 (LIM domain kinase 1)
- FOXE3 (forkhead box E3)
- ACSM3 (acyl-CoA synthetase medium chain family member 3)
- GATA5 (GATA binding protein 5)
- REN (renin)
- AGT (angiotensinogen)
- OCA2 (OCA2 melanosomal transmembrane protein)
- NCF1 (neutrophil cytosolic factor 1)
- TPM3 (tropomyosin 3)
- PPBP (pro-platelet basic protein)
- COL3A1 (collagen type III alpha 1 chain)
- CRP (C-reactive protein)
- CYP11B1 (cytochrome P450 family 11 subfamily B member 1)
- RNASE13 (ribonuclease A family member 13 (inactive))
- ROBO4 (roundabout guidance receptor 4)
- CDKN2B (cyclin dependent kinase inhibitor 2B)
- FBN1 (fibrillin 1)
- VSIR (V-set immunoregulatory receptor)
- KCNAB2 (potassium voltage-gated channel subfamily A regulatory beta subunit 2)
- VPS11 (VPS11 core subunit of CORVET and HOPS complexes)
- MYPN (myopalladin)
- SPATC1L (spermatogenesis and centriole associated 1 like)
- TMEM94 (transmembrane protein 94)
- WIPF1 (WAS/WASL interacting protein family member 1)
- PIGN (phosphatidylinositol glycan anchor biosynthesis class N)
- POR (cytochrome p450 oxidoreductase)
- COL5A1 (collagen type V alpha 1 chain)
- TBL2 (transducin beta like 2)
- MMP1 (matrix metallopeptidase 1)
- IL1B (interleukin 1 beta)
- MTHFR (methylenetetrahydrofolate reductase)
- TGFBR2 (transforming growth factor beta receptor 2)
- CHI3L1 (chitinase 3 like 1)
- PEA15 (proliferation and apoptosis adaptor protein 15)
- CYP17A1 (cytochrome P450 family 17 subfamily A member 1)
- PRF1 (perforin 1)
- PACS1 (phosphofurin acidic cluster sorting protein 1)
- SLC2A10 (solute carrier family 2 member 10)
- RFC2 (replication factor C subunit 2)
- B3GAT3 (beta-1,3-glucuronyltransferase 3)

Link: https://www.disgenet.org/browser/0/1/0/C0740385
